Organism: Xenopus laevis
Source: Alliance of Genome Resources disease annotations
Evidence codes: IEA electronic annotation

Associated genes (1):
- pitrm1.L (pitrilysin metallopeptidase 1 L homeolog): implicated via orthology, IEA based on PITRM1 (Hsa)

Disease: autosomal recessive spinocerebellar ataxia 30
An autosomal recessive cerebellar ataxia characterized by childhood-onset global developmental delay with variably impaired intellectual development, motor dysfunction, and cerebellar ataxia that has material basis in homozygous mutation in the PITRM1 gene on chromosome 10p15.
Identifier: DOID:0070411
Synonyms: PITRM1-RELATED CONDITION; SCAR30
Parent terms: is a autosomal recessive cerebellar ataxia
